# hepatitis C

Organism: Rattus norvegicus
Source: Alliance of Genome Resources disease annotations
Evidence codes: IEA electronic annotation; IEP expression pattern

A viral hepatitis that results in inflammation located in liver, has material basis in hepatitis C virus (Hepacivirus hominis), which is transmitted by blood from an infected person enters the body of an uninfected person. The infection has symptom fever, has symptom fatigue, has symptom loss of appetite, has symptom nausea, has symptom vomiting, has symptom abdominal pain, has symptom clay-colored bowel movements, has symptom joint pain, and has symptom jaundice.

Associated genes (144):
- RT1-Ha (RT1 class II, locus Ha): implicated via orthology, IEA based on HLA-DPA1 (Hsa)
- Apoa1 (apolipoprotein A1): marker via orthology, IEA based on APOA1 (Hsa)
- Spp1 (secreted phosphoprotein 1): implicated via orthology, IEA based on SPP1 (Hsa)
- RT1-A2 (RT1 class Ia, locus A2): implicated via orthology, IEA based on HLA-G (Hsa)
- Il10 (interleukin 10): implicated via orthology, IEA based on IL10 (Hsa) | marker via orthology, IEA based on IL10 (Hsa)
- Ppara (peroxisome proliferator activated receptor alpha): marker via orthology, IEA based on PPARA (Hsa) | marker, IEP PMID:15685545
- Cd209el1 (CD209e molecule like 1): implicated via orthology, IEA based on CD209 (Hsa)
- Ccnd2 (cyclin D2): marker via orthology, IEA based on CCND2 (Hsa)
- Tlr3 (toll-like receptor 3): implicated via orthology, IEA based on TLR3 (Hsa) | marker via orthology, IEA based on TLR3 (Hsa)
- Apoe (apolipoprotein E): implicated via orthology, IEA based on APOE (Hsa)
- Cyp2d5 (cytochrome P450, family 2, subfamily d, polypeptide 5): implicated via orthology, IEA based on CYP2D6 (Hsa)
- Cyp27b1 (cytochrome P450, family 27, subfamily b, polypeptide 1): implicated via orthology, IEA based on CYP27B1 (Hsa)
- Ifna12l (interferon alpha 12 like): marker via orthology, IEA based on IFNA2 (Hsa)
- Ifna5 (interferon, alpha 5): marker via orthology, IEA based on IFNA2 (Hsa)
- Ang2 (angiogenin, ribonuclease A family, member 2): marker via orthology, IEA based on ANG (Hsa)
- Ptx3 (pentraxin 3): marker via orthology, IEA based on PTX3 (Hsa)
- Klrc1 (killer cell lectin like receptor C1): marker via orthology, IEA based on KLRC1 (Hsa)
- Kir3dl1 (killer cell immunoglobulin like receptor, three Ig domains and long cytoplasmic tail 1): marker via orthology, IEA based on KIR3DL1 (Hsa); IEA based on KIR2DS1 (Hsa) | implicated via orthology, IEA based on KIR3DS1 (Hsa); IEA based on KIR3DL1 (Hsa), KIR3DS1 (Hsa); IEA based on KIR2DL2 (Hsa)
- Ccr5 (C-C motif chemokine receptor 5): implicated via orthology, IEA based on CCR5 (Hsa)
- Foxp3 (forkhead box P3): marker via orthology, IEA based on FOXP3 (Hsa)
- Krt18 (keratin 18): marker via orthology, IEA based on KRT18 (Hsa)
- Cd274 (CD274 molecule): marker via orthology, IEA based on CD274 (Hsa)
- Adipoq (adiponectin, C1Q and collagen domain containing): marker via orthology, IEA based on ADIPOQ (Hsa)
- Plau (plasminogen activator, urokinase): implicated via orthology, IEA based on PLAU (Hsa)
- Mpl (MPL proto-oncogene, thrombopoietin receptor): marker via orthology, IEA based on MPL (Hsa)
- Lep (leptin): marker, IEP PMID:11336170 | marker via orthology, IEA based on LEP (Hsa)
- Abcb1b (ATP-binding cassette, sub-family B member 1B): implicated via orthology, IEA based on ABCB1 (Hsa)
- Tnfrsf1a (TNF receptor superfamily member 1A): marker via orthology, IEA based on TNFRSF1A (Hsa)
- Il12b (interleukin 12B): implicated via orthology, IEA based on IL12B (Hsa)
- Abcb1a (ATP binding cassette subfamily B member 1A): implicated via orthology, IEA based on ABCB1 (Hsa)
- Mx2 (MX dynamin like GTPase 2): implicated via orthology, IEA based on MX1 (Hsa)
- Tert (telomerase reverse transcriptase): marker via orthology, IEA based on TERT (Hsa)
- Gstm1 (glutathione S-transferase mu 1): implicated via orthology, IEA based on GSTM1 (Hsa)
- Ifnar1 (interferon alpha and beta receptor subunit 1): implicated via orthology, IEA based on IFNAR1 (Hsa)
- Il27 (interleukin 27): implicated via orthology, IEA based on IL27 (Hsa)
- Cldn1 (claudin 1): marker via orthology, IEA based on CLDN1 (Hsa) | implicated via orthology, IEA based on CLDN1 (Hsa) | marker, IEP PMID:21412800
- Il18 (interleukin 18): implicated via orthology, IEA based on IL18 (Hsa) | marker via orthology, IEA based on IL18 (Hsa)
- Gpt (glutamic--pyruvic transaminase): marker via orthology, IEA based on GPT (Hsa)
- Mbl2 (mannose binding lectin 2): implicated via orthology, IEA based on MBL2 (Hsa)
- Ifna4l1 (interferon, alpha 4 like 1): marker via orthology, IEA based on IFNA2 (Hsa)
- Ncr1 (natural cytotoxicity triggering receptor 1): marker via orthology, IEA based on NCR1 (Hsa)
- Il13 (interleukin 13): marker via orthology, IEA based on IL13 (Hsa)
- LOC120103159 (interferon alpha-12-like): marker via orthology, IEA based on IFNA2 (Hsa)
- Crp (C-reactive protein): implicated via orthology, IEA based on CRP (Hsa)
- RT1-CE16 (RT1 class I, locus CE16): implicated via orthology, IEA based on HLA-G (Hsa)
- RT1-Hb-ps1 (RT1 class II, locus Hb, pseudogene 1): marker via orthology, IEA based on HLA-DPB1 (Hsa) | implicated via orthology, IEA based on HLA-DPB1 (Hsa)
- Aicda (activation-induced cytidine deaminase): marker via orthology, IEA based on AICDA (Hsa)
- Mir122 (microRNA 122): marker via orthology, IEA based on MIR122 (Hsa)
- Cyp2d2 (cytochrome P450, family 2, subfamily d, polypeptide 2): implicated via orthology, IEA based on CYP2D6 (Hsa)
- Ifnl3 (interferon, lambda 3): implicated via orthology, IEA based on IFNL3 (Hsa)
- Samhd1 (SAM and HD domain containing deoxynucleoside triphosphate triphosphohydrolase 1): implicated via orthology, IEA based on SAMHD1 (Hsa)
- Stat3 (signal transducer and activator of transcription 3): marker via orthology, IEA based on STAT3 (Hsa)
- Mir107 (microRNA 107): marker via orthology, IEA based on MIR107 (Hsa)
- Irf9 (interferon regulatory factor 9): marker via orthology, IEA based on IRF9 (Hsa)
- Xrcc1 (X-ray repair cross complementing 1): implicated via orthology, IEA based on XRCC1 (Hsa)
- Ccl5 (C-C motif chemokine ligand 5): implicated via orthology, IEA based on CCL5 (Hsa)
- Ifng (interferon gamma): marker via orthology, IEA based on IFNG (Hsa)
- Cd209e (CD209e molecule): implicated via orthology, IEA based on CLEC4M (Hsa); IEA based on CD209 (Hsa)
- Ctla4 (cytotoxic T-lymphocyte-associated protein 4): implicated via orthology, IEA based on CTLA4 (Hsa)
- Gstt1 (glutathione S-transferase theta 1): implicated via orthology, IEA based on GSTT1 (Hsa)
- RT1-Ba (RT1 class II, locus Ba): implicated via orthology, IEA based on HLA-DQA1 (Hsa) | marker via orthology, IEA based on HLA-DQA1 (Hsa)
- Clec4m (C-type lectin domain family 4 member M): implicated via orthology, IEA based on CLEC4M (Hsa)
- Il12a (interleukin 12A): marker via orthology, IEA based on IL12A (Hsa) | implicated via orthology, IEA based on IL12A (Hsa)
- Tlr4 (toll-like receptor 4): implicated via orthology, IEA based on TLR4 (Hsa) | marker via orthology, IEA based on TLR4 (Hsa)
- Ccl12 (C-C motif chemokine ligand 12): marker via orthology, IEA based on CCL2 (Hsa)
- Zc3h12a (zinc finger CCCH type containing 12A): marker via orthology, IEA based on ZC3H12A (Hsa)
- RT1-CE2 (RT1 class I, locus CE2): implicated via orthology, IEA based on HLA-G (Hsa)
- Ifnl1 (interferon, lambda 1): implicated via orthology, IEA based on IFNL1 (Hsa) | marker via orthology, IEA based on IFNL1 (Hsa)
- Il2 (interleukin 2): marker via orthology, IEA based on IL2 (Hsa)
- RT1-B (RT1 class II, locus B): implicated via orthology, IEA based on HLA-DQB1 (Hsa)
- Il4 (interleukin 4): marker via orthology, IEA based on IL4 (Hsa) | implicated via orthology, IEA based on IL4 (Hsa)
- Mir155 (microRNA 155): marker via orthology, IEA based on MIR155 (Hsa)
- Irf5 (interferon regulatory factor 5): marker via orthology, IEA based on IRF5 (Hsa)
- Mir21 (microRNA 21): marker via orthology, IEA based on MIR21 (Hsa)
- Gpt2 (glutamic--pyruvic transaminase 2): marker via orthology, IEA based on GPT2 (Hsa)
- Ccl2 (C-C motif chemokine ligand 2): marker via orthology, IEA based on CCL2 (Hsa)
- Stat4 (signal transducer and activator of transcription 4): marker via orthology, IEA based on STAT1 (Hsa)
- Abcb11 (ATP binding cassette subfamily B member 11): implicated via orthology, IEA based on ABCB11 (Hsa)
- Smad4 (SMAD family member 4): marker via orthology, IEA based on SMAD4 (Hsa)
- RT1-M3-1 (RT1 class Ib, locus M3, gene 1): implicated via orthology, IEA based on HLA-G (Hsa)
- Igf2 (insulin-like growth factor 2): implicated via orthology, IEA based on IGF2 (Hsa)
- Stat2 (signal transducer and activator of transcription 2): marker via orthology, IEA based on STAT2 (Hsa)
- Ido1 (indoleamine 2,3-dioxygenase 1): marker via orthology, IEA based on IDO1 (Hsa)
- Nfkbia (NFKB inhibitor alpha): implicated via orthology, IEA based on NFKBIA (Hsa)
- Itpa (inosine triphosphatase): implicated via orthology, IEA based on ITPA (Hsa)
- Cd163 (CD163 molecule): marker via orthology, IEA based on CD163 (Hsa)
- RT1-A1 (RT1 class Ia, locus A1): implicated via orthology, IEA based on HLA-G (Hsa)
- Cd209a (CD209a molecule): implicated via orthology, IEA based on CD209 (Hsa)
- Slc6a4 (solute carrier family 6 member 4): implicated via orthology, IEA based on SLC6A4 (Hsa)
- Cd209al1 (CD209a molecule like 1): implicated via orthology, IEA based on CD209 (Hsa)
- Nfkb1 (nuclear factor kappa B subunit 1): implicated via orthology, IEA based on NFKB1 (Hsa)
- LOC120103162 (interferon alpha-1-like): marker via orthology, IEA based on IFNA2 (Hsa)
- Il21 (interleukin 21): marker via orthology, IEA based on IL21 (Hsa)
- Cpt1a (carnitine palmitoyltransferase 1A): marker via orthology, IEA based on CPT1A (Hsa)
- Lepr (leptin receptor): marker via orthology, IEA based on LEPR (Hsa)
- Mx1 (MX dynamin like GTPase 1): implicated via orthology, IEA based on MX1 (Hsa) | marker, IEP PMID:28036111
- Il1b (interleukin 1 beta): marker via orthology, IEA based on IL1B (Hsa)
- Cd226 (CD226 molecule): marker via orthology, IEA based on CD226 (Hsa)
- Slc11a1 (solute carrier family 11 member 1): implicated via orthology, IEA based on SLC11A1 (Hsa)
- LOC120103158 (interferon alpha-12-like): marker via orthology, IEA based on IFNA2 (Hsa)
- Mir181c (microRNA 181c): marker, IEP PMID:24789793 | marker via orthology, IEA based on MIR181C (Hsa)
- Prf1 (perforin 1): marker via orthology, IEA based on PRF1 (Hsa)
- Cyp2d4 (cytochrome P450, family 2, subfamily d, polypeptide 4): implicated via orthology, IEA based on CYP2D6 (Hsa)
- Adar (adenosine deaminase, RNA-specific): implicated via orthology, IEA based on ADAR (Hsa)
- Abca1 (ATP binding cassette subfamily A member 1): implicated via orthology, IEA based on ABCA1 (Hsa)
- Grap2 (GRB2-related adaptor protein 2): implicated via orthology, IEA based on GRAP2 (Hsa)
- RT1-Db1 (RT1 class II, locus Db1): implicated via orthology, IEA based on HLA-DRB1 (Hsa)
- Vdr (vitamin D receptor): implicated via orthology, IEA based on VDR (Hsa)
- Ace (angiotensin I converting enzyme): implicated via orthology, IEA based on ACE (Hsa) | marker, IEP PMID:27147779
- RT1-Bb (RT1 class II, locus Bb): implicated via orthology, IEA based on HLA-DQB1 (Hsa)
- Trem1 (triggering receptor expressed on myeloid cells 1): marker via orthology, IEA based on TREM1 (Hsa)
- Cd209al3 (CD209a molecule like 3): implicated via orthology, IEA based on CD209 (Hsa); IEA based on CLEC4M (Hsa)
- Afp (alpha-fetoprotein): implicated via orthology, IEA based on AFP (Hsa)
- Stat1 (signal transducer and activator of transcription 1): marker via orthology, IEA based on STAT1 (Hsa)
- RT1-Db2 (RT1 class II, locus Db2): implicated via orthology, IEA based on HLA-DRB1 (Hsa)
- LOC120103161 (interferon alpha-12-like): marker via orthology, IEA based on IFNA2 (Hsa)
- Ccnd1 (cyclin D1): marker via orthology, IEA based on CCND1 (Hsa)
- RT1-CE11 (RT1 class I, locus CE11): implicated via orthology, IEA based on HLA-G (Hsa)
- Mir146a (microRNA 146a): marker via orthology, IEA based on MIR146A (Hsa)
- Krt8 (keratin 8): marker via orthology, IEA based on KRT8 (Hsa)
- F2 (coagulation factor II, thrombin): marker via orthology, IEA based on F2 (Hsa)
- Myc (MYC proto-oncogene, bHLH transcription factor): marker via orthology, IEA based on MYC (Hsa)
- Cyp2d3 (cytochrome P450, family 2, subfamily d, polypeptide 3): implicated via orthology, IEA based on CYP2D6 (Hsa)
- Klrk1 (killer cell lectin like receptor K1): marker via orthology, IEA based on KLRK1 (Hsa)
- Usp18 (ubiquitin specific peptidase 18): marker via orthology, IEA based on USP18 (Hsa)
- Lgals3 (galectin 3): marker via orthology, IEA based on LGALS3 (Hsa)
- Aurka (aurora kinase A): marker via orthology, IEA based on AURKA (Hsa)
- Tlr9 (toll-like receptor 9): marker via orthology, IEA based on TLR9 (Hsa) | implicated via orthology, IEA based on TLR9 (Hsa)
- Pdcd1 (programmed cell death 1): implicated via orthology, IEA based on PDCD1 (Hsa)
- Gstm2 (glutathione S-transferase mu 2): implicated via orthology, IEA based on GSTM1 (Hsa)
- Isg15 (ISG15 ubiquitin-like modifier): marker via orthology, IEA based on ISG15 (Hsa)
- Cd209c (CD209c molecule): implicated via orthology, IEA based on CD209 (Hsa)
- LOC120103160 (interferon alpha-12-like): marker via orthology, IEA based on IFNA2 (Hsa)
- Tnf (tumor necrosis factor): marker via orthology, IEA based on TNF (Hsa)
- Cxcl10 (C-X-C motif chemokine ligand 10): marker via orthology, IEA based on CXCL10 (Hsa)
- Ang (angiogenin): marker via orthology, IEA based on ANG (Hsa)
- Mir223 (microRNA 223): marker via orthology, IEA based on MIR223 (Hsa)
- Ldlr (low density lipoprotein receptor): implicated via orthology, IEA based on LDLR (Hsa)
- Cd209d (CD209d molecule): implicated via orthology, IEA based on CD209 (Hsa)
- Ggt1 (gamma-glutamyltransferase 1): marker via orthology, IEA based on GGT1 (Hsa)
- Ncr3 (natural cytotoxicity triggering receptor 3): marker via orthology, IEA based on NCR3 (Hsa)
- Il6 (interleukin 6): implicated via orthology, IEA based on IL6 (Hsa)
- Ifna4 (interferon, alpha 4): marker via orthology, IEA based on IFNA2 (Hsa)
- RT1-CE1 (RT1 class I, locus1): implicated via orthology, IEA based on HLA-G (Hsa)

Identifier: DOID:1883
Synonyms: hepatitis C infection; hepatitis nonA nonB; NANBH; parenterally transmitted non A, non B hepatitis; parenterally-transmitted viral hepatitis, non-A, non-B; PT-NANBH
Parent terms: is a Human Viral Hepatitis; is a Flaviviridae Infections
